Organism: Mus musculus
Source: miEAA, NPInter mature

microRNAs (24):
mmu-miR-6369, mmu-miR-495-3p, mmu-miR-3064-5p, mmu-miR-6410, mmu-miR-5124b, mmu-miR-135a-5p, mmu-miR-133c, mmu-miR-7061-3p, mmu-miR-6539, mmu-miR-188-5p, mmu-miR-128-3p, mmu-miR-29b-3p, mmu-miR-342-3p, mmu-miR-362-5p, mmu-miR-500-3p, mmu-miR-3085-3p, mmu-miR-6413, mmu-miR-133b-3p, mmu-miR-135b-5p, mmu-miR-6349, mmu-miR-6361, mmu-miR-24-3p, mmu-miR-1192, mmu-miR-339-5p

microRNA set: NONMMUG011595
